Gene set: acetylation-dependent protein binding
Species: Homo sapiens
Database: Harmonizome dataset GO Molecular Function Annotations 2023
Link: http://amigo.geneontology.org/amigo/term/GO:0140033
Set type: molecular function
Association: gene-molecular function associations from curated gene annotations
Measurement: association by literature curation

Genes (24):
- CARM1 (coactivator associated arginine methyltransferase 1)
- MLLT3 (MLLT3 super elongation complex subunit)
- MLLT1 (MLLT1 super elongation complex subunit)
- PHIP (PHIP subunit of CUL4-Ring ligase complex)
- BAZ2A (bromodomain adjacent to zinc finger domain 2A)
- SMARCA4 (SWI/SNF related BAF chromatin remodeling complex subunit ATPase 4)
- YEATS4 (YEATS domain containing 4)
- BRD9 (bromodomain containing 9)
- ATAD2B (ATPase family AAA domain containing 2B)
- TAF1L (TATA-box binding protein associated factor 1 like)
- BRD4 (bromodomain containing 4)
- THAP7 (THAP domain containing 7)
- DPF2 (double PHD fingers 2)
- BRD2 (bromodomain containing 2)
- BRD3 (bromodomain containing 3)
- PSME4 (proteasome activator subunit 4)
- BRDT (bromodomain testis associated)
- TRIM24 (tripartite motif containing 24)
- ZMYND8 (zinc finger MYND-type containing 8)
- ZZZ3 (zinc finger ZZ-type containing 3)
- ZZEF1 (zinc finger ZZ-type and EF-hand domain containing 1)
- TAF1 (TATA-box binding protein associated factor 1)
- KMT2A (lysine methyltransferase 2A)
- BRD7 (bromodomain containing 7)
